# S-adenosyl-L-methionine binding

Organism: Macaca mulatta
Source: Gene Ontology annotations
Aspect: molecular function
Evidence codes: IEA electronic annotation

Binding to S-adenosyl-L-methionine.

Genes annotated directly: enables, IEA (15):
PRMT1, HEMK2, KMT5C, METTL3, TSR3, PRMT8, TFB1M, SETD6, FTSJ1, SUV39H2, TPMT, MOCS1, METTL5, PCIF1, SAMTOR

Identifier: GO:1904047
Parent terms: is a cation binding; is a sulfur compound binding
